Organism: Sus scrofa
Source: Gene Ontology annotations
Aspect: cellular component
Evidence codes: IBA biological aspect of ancestor

Genes annotated directly (1):
- CENPO (centromere protein O): part of, IBA

GO term: Mis6-Sim4 complex
A protein complex that forms part of the inner kinetochore, which is involved in the loading of the centromeric histone h3 variant CENP-A onto centromeres and in centromere specific heterochromatin formation. The complex contains about 12 proteins, of which two are known as Mis6 and Sim4 in S. pombe and CENP-I and CENP-H in human.
Identifier: GO:0031511
Synonyms: Mis6-Mal2-Sim4 centromere complex; Sim4 complex
Parent terms: is a protein-containing complex; part of inner kinetochore
